Organism: Mus musculus
Source: Mouse Genome Informatics, Mammalian Phenotype annotations of single-gene genotypes

Genes whose perturbation gives this phenotype (9):
- Acadl (acyl-Coenzyme A dehydrogenase, long-chain): Acadl<tm1Uab>/Acadl<tm1Uab> PMID:9861014
- Arv1 (ARV1 homolog, fatty acid homeostasis modulator): Arv1<tm1.2Geno>/Arv1<tm1.2Geno> PMID:29491146
- Ccar2 (cell cycle activator and apoptosis regulator 2): Ccar2<tm1Dac>/Ccar2<tm1Dac> PMID:26074075
- Ces1g (carboxylesterase 1G): Ces1g<tm1Reli>/Ces1g<tm1Reli> PMID:22806626
- Eci1 (enoyl-Coenzyme A delta isomerase 1): Eci1<tm1Wst>/Eci1<tm1Wst> PMID:11916962
- Elovl2 (ELOVL fatty acid elongase 2): Elovl2<em1Haml>/Elovl2<em1Haml> PMID:31943697
- Mfsd2a (MFSD2 lysolipid transporter A, lysophospholipid): Mfsd2a<tm1Dls>/Mfsd2a<tm1Dls> PMID:27008858
- Neu4 (sialidase 4): Neu4<tm1Avps>/Neu4<tm1Avps> PMID:18270209
- Tmlhe (trimethyllysine hydroxylase, epsilon): Tmlhe<em1Plaa>/Tmlhe<em1Plaa> PMID:34728372

Phenotype: increased unsaturated fatty acids level
elevated concentration of unsaturated aliphatic monocarboxylic acids derived from or contained in esterified form in an animal or vegetable fat, oil or wax; unsaturated fatty acids commonly have a chain of 4 to 28 carbons which possess one or more double or triple bonds between carbon atoms
Identifier: MP:0005283
Synonyms: elevated unsaturated fatty acid level; increased unsaturated fatty acid level
Parent terms: is a increased fatty acids level
